CAVIN3
Homo sapiens, miEAA, miRTarBase mature

microRNAs (2):
- hsa-miR-124-3p
- hsa-miR-30a-5p
